Gene list: Bifid Ureter MP:0003584
Species: Mus musculus
Database: Enrichr library MGI Mammalian Phenotype Level 4 2024
Set type: genes associated with a phenotype
Resource: http://www.informatics.jax.org/

Genes (10):
- Foxc1 (forkhead box C1)
- Rpgrip1l (Rpgrip1-like)
- Adamts3 (ADAM metallopeptidase with thrombospondin type 1 motif 3)
- Sh3pxd2a (SH3 and PX domains 2A)
- Myo9a (myosin IXa)
- Traf6 (TNF receptor-associated factor 6)
- Dlg1 (discs large MAGUK scaffold protein 1)
- Bmp4 (bone morphogenetic protein 4)
- Cyfip2 (cytoplasmic FMR1 interacting protein 2)
- Pax2 (paired box 2)
